Transcription factor: ZBTB7A (zinc finger and BTB domain containing 7A)
Species: Homo sapiens
Database: ChEA3 tissue library, cervix
Content: genes co-expressed with the factor in samples of this tissue

Co-expressed genes (300):
SH3GL1, RFX1, MOSPD3, SLC37A1, GET4, HSPB1, CSK, PITX1, RAB5C, SAMD4B, ARL8A, SCAF1, RAB11B, PRR12, DPP9, TBC1D10A, UBALD2, FBRS, ARHGDIA, MAP2K7, ZNF219, PIAS4, TRIR, FBRSL1, GMIP,
CYB5R3, YJU2, PPDPF, CSNK1G2, LYPD3, TOLLIP, MBD6, SOX18, CNKSR1, PERM1, ZNF865, AC005077.14, MAP1S, PIK3R2, FSCN1, DEDD2, RARG, MINK1, NR1H2, KLF16, PAK4, SPATC1L, PWWP2B, RTL8C, ATP6V0D1,
MRPL4, ATP6V0C, BICRA, PRKCD, UNC93B1, ELF4, GNA11, ZYX, MIF, VPS37C, CCDC85B, MAP2K2, MIER2, A4GALT, NFIC, RAB35, AC112497.1, SERTAD3, PRKD2, ATN1, RRAS, UPK3B, DUSP7, TBC1D10B, RP11-80H5.5,
STRN4, KDM2A, ZNF628, SLC66A2, ZNF385A, FKBP8, ZFAND3, GSK3A, BCL9L, ZNF579, SH2B2, GIPC1, ZNF362, JUND, CST3, PPAN-P2RY11, PTPN23, LMTK3, DRD4, BTBD2, MARCHF9, TICAM1, WBP2, SP2, ZBTB42,
MAPK3, PDK2, CCDC166, PFN1, ISOC2, CAMSAP3, B4GALT3, TESK1, MTSS2, OTX1, HOXC13, ORAI1, NFKBIB, AKT1S1, LRP3, TNK2, ALKBH7, RPL18, MED25, ZNF574, RGS14, ZNF282, SAP25, CDC42EP1, CCDC124,
SEPTIN9, TLE5, RNF44, DMTN, CRIP2, POLR2L, CARM1, ZBTB7B, PLPPR2, ZNF296, PAM16, EPN1, NELFA, GNB2, MARK2, RP11-977G19.10, SLC25A6, EFNA2, LAGE3, ZMIZ2, BARX1, RBM42, COTL1, LMAN2, MICALL2,
STAT6, ERF, PRKACA, GAK, CTXN1, CTU1, TRIM8, CPTP, NHERF1, MEX3D, ZNF444, HDAC11, ZNRF2P1, SNX8, KEAP1, ARHGEF1, CDR2L, NUMBL, SHANK3, POP7, WIZ, C17orf67, CXXC5, SCAMP4, NACC1,
KMT2B, SLC39A3, KHSRP, GMEB2, C19orf47, CLTB, CTD-3214H19.4, ARF1, RAVER1, USF2, PTBP1, PLEKHN1, ZNF777, HEY2, NR2F6, CHERP, GRIN2D, PEX14, TBCB, CAPNS1, CCDC102A, MECP2, AC006011.4, DVL3, GJD3,
PPP1R13L, DOT1L, COPE, NICOL1, FGFRL1, OAF, NR1D1, IQSEC2, CLPTM1, KXD1, ZNF358, CHLSN, SIRT6, RAB40C, ATP5F1D, RNF126, DDX54, ZER1, CBX4, ZNF787, KIAA0930, ALDH16A1, DMPK, SAMD1, SUFU,
FOXO6, CDC42EP4, XYLT2, NELFB, SOX12, FURIN, VPS37B, LSM7, U2AF2, MED16, SF3A2, TXNDC11, LY6E, POLR2I, WWP2, BRPF3, MEF2B, FAM174C, RHOC, SULT2B1, FOXP4, SNRNP70, MRPS34, MYO1C, AC003006.7,
MOB2, GADD45GIP1, MPG, INAFM1, AP2A1, CDKN2A, MRPL41, RARA, TRIP10, NHSL3, PIP5K1C, SHFL, EMC6, RTL8A, JUP, SRCAP, TSC22D4, EPS8L1, PCGF2, OGFR, GZMM, MVP, AP1S1, EVPL, DMWD,
CRTC2, LRRC26, KRTAP5-1, MLF2, NDE1, NRARP, TLX3, PLK1, YIPF2, CPLX1, MBOAT7, HECTD3, CBFA2T3, MMP15, LTBP4, REXO1, ASPHD1, PGAP6, IRF3, POLDIP3, HPCAL1, RTN4R, TMUB1, SHKBP1, FXYD5
